monocyte activation involved in immune response
Homo sapiens, Gene Ontology annotations

The change in morphology and behavior of a monocyte resulting from exposure to a cytokine, chemokine, cellular ligand, or soluble factor, leading to the initiation or perpetuation of an immune response.

Identifier: GO:0002280
Parent terms: is a myeloid cell activation involved in immune response; is a monocyte activation
Aspect: biological process
Evidence codes: IEA electronic annotation; IMP mutant phenotype

Genes annotated directly (1):
- DYSF (dysferlin): acts upstream of or within, IMP PMID:18276788 | involved in, IEA
